POU domain binding
Danio rerio, Gene Ontology annotations

Binding to a POU domain of a protein. The POU domain is a bipartite DNA binding domain composed of two subunits separated by a non-conserved region of 15-55 amino acids; it is found in several eukaryotic transcription factors.

Identifier: GO:0070974
Parent terms: is a protein domain specific binding
Aspect: molecular function
Evidence codes: IEA electronic annotation

Genes annotated directly (3):
- nfkbiz (nuclear factor of kappa light polypeptide gene enhancer in B-cells inhibitor, zeta): enables, IEA
- pou2af2a (POU class 2 homeobox associating factor 2a): enables, IEA
- pou2af3 (POU class 2 homeobox associating factor 3): enables, IEA
